Organism: Homo sapiens
Source: Alliance of Genome Resources disease annotations
Evidence codes: IAGP association of genotype and phenotype; IEA electronic annotation

Associated genes (1):
- SLITRK6 (SLIT and NTRK like family member 6): implicated, IAGP | implicated via orthology, IEA based on Slitrk6 (Mmu)

Disease: high myopia-sensorineural deafness syndrome
A syndrome characterized by severe myopia and moderate to profound, bilateral, progressive sensorineural hearing loss that has material basis in homozygous or compound heterozygous mutation in the SLITRK6 gene on chromosome 13q31.1.
Identifier: DOID:0111628
Synonyms: deafness and myopia; deafness and myopia syndrome; DFNMYP
Parent terms: is a autosomal recessive disease; is a sensorineural hearing loss; is a syndrome; is a High Myopia; is a Deafness
